# GSK620503A

Organism: Homo sapiens
Source: Probes & Drugs

Targets (5):
- CHUK (component of inhibitor of nuclear factor kappa B kinase complex): biochemical pActivity 5.3
- DCTPP1 (dCTP pyrophosphatase 1): inhibitor; biochemical pActivity 5.82
- EPHB4 (EPH receptor B4): inhibitor; biochemical pActivity 5.97
- IKBKB (inhibitor of nuclear factor kappa B kinase subunit beta): biochemical pActivity 5.8
- RIPK3 (receptor interacting serine/threonine kinase 3): inhibitor; biochemical pActivity 5.81
